Organism: Homo sapiens
Source: GenCC gene-disease validity submissions

Genes (1):
- ARL2 (ARF like GTPase 2): limited (autosomal dominant, Ambry Genetics); strong (autosomal dominant, G2P) PMID:30945270; limited (autosomal dominant, PanelApp Australia) PMID:30945270

Disease: microcornea, rod-cone dystrophy, cataract, and posterior staphyloma 1
Identifier: MONDO:0033644
